regulation of microglial cell activation
Homo sapiens, Gene Ontology annotations

Any process that modulates the frequency, rate or extent of microglial cell activation.

Identifier: GO:1903978
Parent terms: is a regulation of macrophage activation; is a regulation of neuroinflammatory response
Regulates: regulates microglial cell activation
Child terms with annotated genes: negative regulation of microglial cell activation (8); positive regulation of microglial cell activation (8)
Aspect: biological process
Evidence codes: IEA electronic annotation; ISS sequence or structural similarity; TAS traceable author statement

Genes annotated directly (3):
- CALHM2 (calcium homeostasis modulator family member 2): involved in, ISS; IEA
- IL6 (interleukin 6): involved in, TAS PMID:29702085
- SPHK1 (sphingosine kinase 1): involved in, ISS; IEA

Further genes annotated to more specific terms (15):
- GRN (granulin precursor)
- LRRK2 (leucine rich repeat kinase 2)
- MIR142 (microRNA 142)
- CCL3 (C-C motif chemokine ligand 3)
- MMP8 (matrix metallopeptidase 8)
- SYT11 (synaptotagmin 11)
- STAP1 (signal transducing adaptor family member 1)
- TREM2 (triggering receptor expressed on myeloid cells 2)
- CX3CL1 (C-X3-C motif chemokine ligand 1)
- PTPRC (protein tyrosine phosphatase receptor type C)
- CST7 (cystatin F)
- TAFA3 (TAFA chemokine like family member 3)
- TTBK1 (tau tubulin kinase 1)
- LDLR (low density lipoprotein receptor)
- NR1D1 (nuclear receptor subfamily 1 group D member 1)
